# intermediate filament bundle assembly

Organism: Bos taurus
Source: Gene Ontology annotations
Aspect: biological process
Evidence codes: IBA biological aspect of ancestor; IEA electronic annotation; ISS sequence or structural similarity

The formation of the bundles of intermediate filaments. Intermediate filament-associated proteins (IFAPs) cross-link intermediate filaments with one another, forming a bundle or a network, and with other cell structures, including the plasma membrane. The organization of intermediate filaments and their supportive function in various cells types depends in large part on their linkage to other cell structures via IFAPs.

Genes annotated directly (5):
- BBLN (bublin coiled coil protein): involved in, ISS; IEA
- NEFL (neurofilament light chain): involved in, ISS
- NEFH (neurofilament heavy chain): involved in, IEA
- EPPK1 (epiplakin 1): involved in, IBA
- KRT14 (keratin 14): involved in, IEA; ISS

Further genes annotated to more specific terms (1):
- NEFM (neurofilament medium chain)

Identifier: GO:0045110
Parent terms: is a cellular component assembly; is a intermediate filament organization
Child terms with annotated genes: neurofilament bundle assembly (2)
